JHUEM2 ENDOMETRIUM
Homo sapiens, Enrichr library Cancer Cell Line Encyclopedia

Set type: genes highly expressed in a cancer cell line relative to other lines
Resource: https://portals.broadinstitute.org/ccle/home

Genes (124):
- CXCL14 (C-X-C motif chemokine ligand 14)
- FAM171B (family with sequence similarity 171 member B)
- EMX2 (empty spiracles homeobox 2)
- WIF1 (Wnt inhibitory factor 1)
- NKD1 (NKD inhibitor of Wnt signaling pathway 1)
- PDE4D (phosphodiesterase 4D)
- EDN3 (endothelin 3)
- H1-1 (H1.1 linker histone, cluster member)
- ASPHD2 (aspartate beta-hydroxylase domain containing 2)
- ATCAY (ATCAY kinesin light chain interacting caytaxin)
- PAX2 (paired box 2)
- CCDC148 (coiled-coil domain containing 148)
- MYCN (MYCN proto-oncogene, bHLH transcription factor)
- RTL5 (retrotransposon Gag like 5)
- FHIP2A (FHF complex subunit HOOK interacting protein 2A)
- EMX2OS (EMX2 opposite strand/antisense RNA)
- TANK (TRAF family member associated NFKB activator)
- ZIC4 (Zic family zinc finger 4)
- FGFR2 (fibroblast growth factor receptor 2)
- SEPTIN4
- COLEC11 (collectin subfamily member 11)
- ATRNL1 (attractin like 1)
- GCK (glucokinase)
- LOC728730
- MC1R (melanocortin 1 receptor)
- APCDD1 (APC down-regulated 1)
- LCA5 (lebercilin LCA5)
- CEP112 (centrosomal protein 112)
- GLB1L (galactosidase beta 1 like)
- SP7 (Sp7 transcription factor)
- DESI2 (desumoylating isopeptidase 2)
- SLF2 (SMC5/6 complex localization factor 2)
- TMEM131 (transmembrane protein 131)
- LOC100505784
- TMEM35A (transmembrane protein 35A)
- PDK4 (pyruvate dehydrogenase kinase 4)
- SOCS1 (suppressor of cytokine signaling 1)
- ZNF597 (zinc finger protein 597)
- SEC14L4 (SEC14 like lipid binding 4)
- LOC201477
- HABP4 (hyaluronan binding protein 4)
- HEXIM1 (HEXIM P-TEFb complex subunit 1)
- TCF7 (transcription factor 7)
- LOC100507364
- MIR1915HG (MIR1915 host gene)
- KLF14 (KLF transcription factor 14)
- ZCCHC12 (zinc finger CCHC-type containing 12)
- DPYSL4 (dihydropyrimidinase like 4)
- CDHR1 (cadherin related family member 1)
- TRUB1 (TruB pseudouridine synthase family member 1)
- ANKRD1 (ankyrin repeat domain 1)
- LIX1 (limb and CNS expressed 1)
- OGFOD1 (2-oxoglutarate and iron dependent oxygenase domain containing 1)
- TMEM178A (transmembrane protein 178A)
- RALBP1 (ralA binding protein 1)
- TDRD1 (tudor domain containing 1)
- CPA2 (carboxypeptidase A2)
- SP5 (Sp5 transcription factor)
- CPA5 (carboxypeptidase A5)
- PRAC1 (PRAC1 small nuclear protein)
- CNDP1 (carnosine dipeptidase 1)
- TNFRSF19 (TNF receptor superfamily member 19)
- LINC00327 (long independently transcribed non-coding RNA 327)
- ZNF660 (zinc finger protein 660)
- PCDHAC2 (protocadherin alpha subfamily C, 2)
- DLX6 (distal-less homeobox 6)
- FLJ35024
- FAM43B (family with sequence similarity 43 member B)
- GTF2A1 (general transcription factor IIA subunit 1)
- SKIDA1 (SKI/DACH domain containing 1)
- HOXC12 (homeobox C12)
- LOC641467
- LOC100507332
- GAD1 (glutamate decarboxylase 1)
- TNMD (tenomodulin)
- PCDH19 (protocadherin 19)
- ARHGAP36 (Rho GTPase activating protein 36)
- DDIT4L (DNA damage inducible transcript 4 like)
- BARX1 (BARX homeobox 1)
- FAM9C (family with sequence similarity 9 member C)
- ANKRD45 (ankyrin repeat domain 45)
- HSDL1 (hydroxysteroid dehydrogenase like 1)
- ZIC1 (Zic family zinc finger 1)
- OTX2 (orthodenticle homeobox 2)
- MYO3B (myosin IIIB)
- NAPG (NSF attachment protein gamma)
- MEOX1 (mesenchyme homeobox 1)
- NREP (neuronal regeneration related protein)
- ODAD2 (outer dynein arm docking complex subunit 2)
- FAM204A (family with sequence similarity 204 member A)
- HSF5 (heat shock transcription factor 5)
- DNASE2B (deoxyribonuclease 2 beta)
- UNKL (unk like zinc finger)
- NRAD1 (non-coding RNA in the aldehyde dehydrogenase 1A pathway)
- AXIN2 (axin 2)
- OTX1 (orthodenticle homeobox 1)
- CRYBA4 (crystallin beta A4)
- MKX (mohawk homeobox)
- CLXN (calaxin)
- SOST (sclerostin)
- ZNF831 (zinc finger protein 831)
- DLX5 (distal-less homeobox 5)
- RUFY2 (RUN and FYVE domain containing 2)
- ZNF280A (zinc finger protein 280A)
- SUPT4H1 (SPT4 homolog, DSIF elongation factor subunit)
- AMOTL1 (angiomotin like 1)
- PPP1R12B (protein phosphatase 1 regulatory subunit 12B)
- DRAXIN (dorsal inhibitory axon guidance protein)
- PCGF5 (polycomb group ring finger 5)
- EDARADD (EDAR associated via death domain)
- KREMEN1 (kringle containing transmembrane protein 1)
- TWSG1 (twisted gastrulation BMP signaling modulator 1)
- ARID5B (AT-rich interaction domain 5B)
- EMILIN3 (elastin microfibril interfacer 3)
- GAREM2 (GRB2 associated regulator of MAPK1 subtype 2)
- UBR3 (ubiquitin protein ligase E3 component n-recognin 3)
- MT1G (metallothionein 1G)
- SALL4 (spalt like transcription factor 4)
- C22orf31 (chromosome 22 open reading frame 31)
- MT1M (metallothionein 1M)
- SLC6A16 (solute carrier family 6 member 16)
- MARCHF5
- KLHDC10 (kelch domain containing 10)
- LEMD3 (LEM domain containing 3)
